# regulation of synapse structure or activity

Organism: Canis lupus familiaris
Source: Gene Ontology annotations
Aspect: biological process
Evidence codes: IBA biological aspect of ancestor; IEA electronic annotation

Any process that modulates the physical form or the activity of a synapse, the junction between a neuron and a target (neuron, muscle, or secretory cell).

Genes annotated directly (3):
- SLC17A6 (solute carrier family 17 member 6): involved in, IBA; IEA
- SLC17A7 (solute carrier family 17 member 7): involved in, IBA; IEA
- SLC17A8 (solute carrier family 17 member 8): involved in, IEA

Further genes annotated to more specific terms (152):
ABHD17A, ABHD17B, ABHD17C, ABL1, ADAM10, ADGRB3, AGO2, ANAPC2, APOE, ARHGAP33, ARHGAP4, ARHGAP44, ARHGEF15, BDNF, C1QL1, C1QL2, CACNA2D3, CAMK1, CAPRIN1, CAPRIN2, CBLN1, CCDC141, CDC20, CDK5, CDK5R1,
CHRNA7, CLN3, CLSTN2, CLSTN3, CNTNAP4, CPEB3, CTNNA2, CTNNB1, CUX2, DAB2IP, DACT1, DAG1, DBNL, DCTN1, DLGAP4, DOCK10, DVL1, EGLN1, EIF4G1, EPHA4, EPHA7, EPHB1, EPHB2, EPHB3, FAM107A,
FGF22, FZD1, GHRL, GNA13, GPC4, GPR158, GRID1, GRID2, GRIPAP1, ICAM5, IGSF9, IL1RAP, IL1RAPL1, IL1RAPL2, INS, IQSEC2, ITGB1, KCNK13, KIF5B, LHFPL4, LIN7A, LIN7B, LIN7C, LOC479600, LRFN4,
LRFN5, LRP4, LRRC4B, LRRK2, LRRTM3, LRTM2, LZTS3, MAP1B, MDGA1, MYCBP2, NAE1, NECTIN3, NEDD4, NEDD4L, NEDD8, NEFL, NEURL1, NEUROD2, NGEF, NLGN1, NRN1, NRP2, NTN1, NTNG2, OGT,
OPCML, PDXP, PLPPR4, PLXNC1, PPFIA2, PPP1R9B, PRICKLE1, PRMT8, PRNP, PSEN1, PTK2B, PTPN13, PTPRO, PTPRS, RAB17, RAC3, RAP2A, RHOB, RHOG, RPS6KA5, RTN4, S1PR2, SARM1, SEMA3F, SEMA4A,
SEMA4C, SEMA7A, SETD5, SHANK3, SLITRK1, SLITRK2, SLITRK3, SLITRK4, SLITRK5, SLITRK6, SNCA, SNX27, SRCIN1, SRGAP1, SRGAP2, SRGAP3, SRPX2, SYNDIG1, TANC1, TANC2, TNF, UBE2M, VPS35, VSTM5, WNT3A,
WNT5A, ZDHHC17

Identifier: GO:0050803
Parent terms: is a regulation of biological quality
Child terms with annotated genes: regulation of synapse organization (152)
